HYPERCHOLESTEROLEMIA, AUTOSOMAL RECESSIVE
Homo sapiens, DisGeNET, all sources

UMLS: C1863512
Class: Disease or Syndrome

Score 0.3 or more (1):
LDLRAP1

Score 0.1 to 0.3 (1):
LDLR

Score below 0.1, mostly text-mined (17):
PCSK9, ADPRH, APOB, CLTC, DAB2, LMNB1, PTBP1, LPAR6, ADPRS, PTBP2, DDHD1, AMN, SLCO6A1, KRT25, DSG4, LIPH, GSTK1
